Gene list: NCIH1793
Species: Homo sapiens
Database: Harmonizome dataset DepMap CRISPR Gene Dependency
Description: Lung Adenocarcinoma cell line (Cancer Dependency Map)
Link: https://depmap.org/portal/cell_line/ACH-000888
Set type: cell line
Association: gene-cell line associations by sensitivity of cell line to gene knockdown
Measurement: relative cell proliferation

Genes (216):
NPDC1 PCMTD2 AGPAT2 UGT1A4 SMARCA2 COQ8B STAT3 PON2 KLHL42 ZEB1 COA4 NPBWR2 DYNC1LI2 ST6GALNAC4 GOLGA4 MIGA2 ALAS1 GOLGA2 KIR3DL2 XAF1 VN1R4 SAMD10 SLC35A1 ZNF283 CMPK2
PRKCD NFE2L2 DRGX FOXA1 OTX1 FAM110D RCN2 GCKR ACOX1 MYT1 CLIC3 TRNP1 CANX TRIM41 FRAT2 FNDC11 ATMIN GIPC1 PDXDC1 DHX57 HMBS DNM1 PHF1 BBLN GNAI3
IL6R DYNC1LI1 HCCS CHMP1A ALAD SIRAL1 PRSS50 LGR4 CLK3 UBE2K UBQLN2 FPR2 B4GALT1 RASAL2 PTK6 ANO9 CMAS NRARP UBALD1 CDK16 TP53I3 FOXO3B SCP2 DEPDC1 IREB2
KIF2C OVOL1 H3C3 JAK1 ZCWPW2 OR2B2 CIZ1 OR1N1 COG5 VPS4B RTL8C GOLT1B C11orf68 USHBP1 CEL HOMER3 MEOX1 SYNJ2BP ZNF512B CBARP CHRND MZF1 KLF2 TMEM238 YLPM1
SRA1 MICOS13 HOXD11 PLCH1 COX19 EXT2 ABCD3 PDP2 MN1 TMEM141 EMP2 HSD17B4 PEX16 NRDC VWA7 XYLT2 CLPB MIB1 RER1 ARHGEF35 PPOX MYOZ1 RHPN1 ADAP1 API5
SLC31A1 MAP10 UGT1A3 MGAT1 PNKD ERBB3 SSBP4 TSSK3 ZDHHC12 ZBTB4 FGF11 CAMP EXTL1 OR51V1 ZNF737 KICS2 NSMF SFXN2 METTL5 CABIN1 OIT3 PI4K2A SREBF1 SCO1 C14orf180
CACFD1 SNX15 RSPH6A SLC35A2 RALGAPA1 SRSF4 GLCCI1 DNAJB12 CCDC183 TMEM216 HOXD8 HLA-E PDCD6 LTF SC5D HOXD13 SP5 DENND5B UXS1 BCL6 MTG1 AMN1 SPNS1 ZNF468 SHOC2
AGBL4 GOLGA7B ATP5PO STIP1 GATD1 RASA4 SZT2 UEVLD NPRL2 FAM193B NCOA4 ZNF707 PEX6 SND1 CFAP70 AJM1 HERC2 BRWD3 PWWP2A ZNF100 TMEM71 TSN EPSTI1 PYURF SCN8A
PDCL3 DIPK2B TPP1 MARVELD3 ACSL1 PKN3 PCDHA1 ZFP36L1 MANEAL NEIL1 GALE KRTAP9-9 MARCHF6 TEX29 IL6ST VPS4A
